Organism: Homo sapiens
Source: Enrichr library huMAP
Set type: proteins that physically interact with the named protein or belong to its complex
Resource: http://proteincomplexes.org/

Genes (13):
- SNRPB2 (small nuclear ribonucleoprotein polypeptide B2)
- DDX23 (DEAD-box helicase 23)
- SF3A2 (splicing factor 3a subunit 2)
- U2SURP (U2 snRNP associated SURP domain containing)
- PRPF8 (pre-mRNA processing factor 8)
- DDX17 (DEAD-box helicase 17)
- PRPF19 (pre-mRNA processing factor 19)
- PRPF6 (pre-mRNA processing factor 6)
- SART1 (spliceosome associated factor 1, recruiter of U4/U6.U5 tri-snRNP)
- SF3B5 (splicing factor 3b subunit 5)
- PRPF31 (pre-mRNA processing factor 31)
- SF3A3 (splicing factor 3a subunit 3)
- PRPF40A (pre-mRNA processing factor 40A)

Gene set: SF3A1
